# cby1

Organism: Homo sapiens
Source: Harmonizome dataset GeneRIF Biological Term Annotations
Set type: biological term
Association: gene-biological term associations from literature-supported statements describing functions of genes
Measurement: association by literature curation

chibby homolog 1 (Drosophila). Beta-catenin is a transcriptional activator and oncoprotein involved in the development of several cancers. The protein encoded by this gene interacts directly with the C-terminal region of beta-catenin, inhibiting oncogenic beta-catenin-mediated transcriptional activation by competing with transcription factors for binding to beta-catenin. Two transcript variants encoding different isoforms have been found for this gene. [provided by RefSeq, Jul 2008] (NCBI Entrez Gene Database, 25776)

Genes (2):
- CBY1 (chibby 1, beta catenin antagonist)
- CTNNB1 (catenin beta 1)
